Organism: Mus musculus
Source: Enrichr library MGI Mammalian Phenotype Level 4 2024
Set type: genes associated with a phenotype
Resource: http://www.informatics.jax.org/

Genes (16):
Lsm3, Ythdf3, Otud3, Tlr3, Rnaseh2a, Ddx46, Cd274, Cpsf6, Dhx58, Dgkz, Otud1, Trafd1, Cxcr3, Ccr1, Dicer1, Usp21

Gene list: Decreased Susceptibility To Riboviria Infection MP:0020914
